Organism: Homo sapiens
Source: Enrichr library Virus-Host PPI P-HIPSTer 2020
Set type: human proteins that interact, or are predicted to interact, with a virus or viral protein
Resource: http://phipster.org/

Genes (46):
- ACTN1 (actinin alpha 1)
- APP (amyloid beta precursor protein)
- ATM (ATM serine/threonine kinase)
- ATP1B1 (ATPase Na+/K+ transporting subunit beta 1)
- BAG3 (BAG cochaperone 3)
- BRCA1 (BRCA1 DNA repair associated)
- CD55 (CD55 molecule (Cromer blood group))
- CD8A (CD8 subunit alpha)
- CDK2 (cyclin dependent kinase 2)
- CUL1 (cullin 1)
- CUL3 (cullin 3)
- CUL5 (cullin 5)
- CXADR (CXADR cell adhesion molecule)
- CYC1 (cytochrome c1)
- EGFR (epidermal growth factor receptor)
- ELAVL1 (ELAV like RNA binding protein 1)
- ESR1 (estrogen receptor 1)
- EZR (ezrin)
- FN1 (fibronectin 1)
- GRB2 (growth factor receptor bound protein 2)
- HBM (hemoglobin subunit mu)
- HDAC1 (histone deacetylase 1)
- HSPA4 (heat shock protein family A (Hsp70) member 4)
- ING2 (inhibitor of growth family member 2)
- MSN (moesin)
- NPM1 (nucleophosmin 1)
- PLS3 (plastin 3)
- POU2F1 (POU class 2 homeobox 1)
- PSMD1 (proteasome 26S subunit, non-ATPase 1)
- RAD23B (RAD23 nucleotide excision repair protein B)
- SFN (stratifin)
- STAT3 (signal transducer and activator of transcription 3)
- SUMO2 (small ubiquitin like modifier 2)
- TAP2 (transporter 2, ATP binding cassette subfamily B member)
- TCERG1 (transcription elongation regulator 1)
- TERF2 (telomeric repeat binding factor 2)
- TP53 (tumor protein p53)
- TRIB3 (tribbles pseudokinase 3)
- UBC (ubiquitin C)
- UBD (ubiquitin like modifier D)
- YWHAB (tyrosine 3-monooxygenase/tryptophan 5-monooxygenase activation protein beta)
- YWHAE (tyrosine 3-monooxygenase/tryptophan 5-monooxygenase activation protein epsilon)
- YWHAG (tyrosine 3-monooxygenase/tryptophan 5-monooxygenase activation protein gamma)
- YWHAH (tyrosine 3-monooxygenase/tryptophan 5-monooxygenase activation protein eta)
- YWHAQ (tyrosine 3-monooxygenase/tryptophan 5-monooxygenase activation protein theta)
- YWHAZ (tyrosine 3-monooxygenase/tryptophan 5-monooxygenase activation protein zeta)

Set: Coxsackievirus B5 polyprotein region 11 (gene: 1A)
